Phenotype: Recurrent coughing spasms
Species: Homo sapiens
Database: Human Phenotype Ontology gene annotations
Description: Repeated occurrence of episodes of coughing, with each episode consisting of at least five minutes of continuous coughing.
Identifier: HP:0033362
Parent terms: is a Cough

Genes with this phenotype in their diseases (1):
- MPZ (myelin protein zero): Charcot-Marie-Tooth disease type 2J (OMIM:607736, 1/1)
